# Hallervorden-Spatz Syndrome

Organism: Homo sapiens
Source: DisGeNET, all sources
Class: Disease or Syndrome

Score 0.3 or more (1):
- PANK2 (pantothenate kinase 2)

Score 0.1 to 0.3 (1):
PLA2G6

Score below 0.1, mostly text-mined (20):
- PANK1 (pantothenate kinase 1)
- SNCA (synuclein alpha)
- LRP2 (LDL receptor related protein 2)
- MCF2L (MCF.2 cell line derived transforming sequence like)
- PLA2G1B (phospholipase A2 group IB)
- YWHAZ (tyrosine 3-monooxygenase/tryptophan 5-monooxygenase activation protein zeta)
- C19orf12 (chromosome 19 open reading frame 12)
- PLB1 (phospholipase B1)
- APOE (apolipoprotein E)
- FTL (ferritin light chain)
- POLG (DNA polymerase gamma, catalytic subunit)
- PTN (pleiotrophin)
- SLC6A3 (solute carrier family 6 member 3)
- TECPR2 (tectonin beta-propeller repeat containing 2)
- ECD (ecdysoneless cell cycle regulator)
- ANGPTL2 (angiopoietin like 2)
- SMARCAL1 (SNF2 related chromatin remodeling annealing helicase 1)
- ANGPTL4 (angiopoietin like 4)
- AKR1B10 (aldo-keto reductase family 1 member B10)
- ANKS4B (ankyrin repeat and sterile alpha motif domain containing 4B)

UMLS: C0018523
